Organism: Homo sapiens
Source: Harmonizome dataset NURSA Protein-Protein Interactions
Set type: interacting protein
Association: protein-protein associations by co-occurrence of proteins in complexes recovered using IP-MS
Measurement: protein complex by immuno-precipitation followed by mass spectrometry

Genes (4):
- SETDB1 (SET domain bifurcated histone lysine methyltransferase 1)
- ATF7IP (activating transcription factor 7 interacting protein)
- MYO1B (myosin IB)
- CUTC (cutC copper transporter)

Gene set: ARL14EP
ADP-ribosylation factor-like 14 effector protein. The protein encoded by this gene is an effector protein. It interacts with ADP-ribosylation factor-like 14 [ARL14, also known as ADP-ribosylation factor 7 (ARF7)], beta-actin (ACTB) and actin-based motor protein myosin 1E (MYO1E). ARL14 is a small GTPase; it controls the export of major histocompatibility class II molecules by connecting to the actin network via this effector protein. [provided by RefSeq, Sep 2014] (NCBI Entrez Gene Database, 120534)
Link: http://www.ncbi.nlm.nih.gov/gene/120534
